GO term: motilin receptor binding
Species: Rattus norvegicus
Database: Gene Ontology annotations
Description: Binding to a motilin receptor.
Identifier: GO:0031788
Parent terms: is a G protein-coupled receptor binding
Aspect: molecular function
Evidence codes: ISO sequence orthology

Genes annotated directly (1):
- Mln (motilin): enables, ISO
